Organism: Canis lupus familiaris
Source: Gene Ontology annotations
Aspect: biological process
Evidence codes: IEA electronic annotation

Genes annotated directly (1):
- ACD (ACD shelterin complex subunit and telomerase recruitment factor): involved in, IEA

Further genes annotated to more specific terms (2):
TERF1 WRAP53

GO term: regulation of establishment of protein localization to telomere
Any process that modulates the frequency, rate or extent of the directed movement of a protein to a specific location in the telomeric region of a chromosome.
Identifier: GO:0070203
Synonyms: regulation of establishment of protein localisation to telomere
Parent terms: is a regulation of establishment of protein localization to chromosome
Regulates: regulates establishment of protein localization to telomere
Child terms with annotated genes: negative regulation of establishment of protein localization to telomere (1); positive regulation of establishment of protein localization to telomere (1)
